Gene set: MAP1LC3B
Species: Homo sapiens
Database: Harmonizome dataset Hub Proteins Protein-Protein Interactions
Description: microtubule-associated protein 1 light chain 3 beta. The product of this gene is a subunit of neuronal microtubule-associated MAP1A and MAP1B proteins, which are involved in microtubule assembly and important for neurogenesis. Studies on the rat homolog implicate a role for this gene in autophagy, a process that involves the bulk degradation of cytoplasmic component. [provided by RefSeq, Jul 2008] (NCBI Entrez Gene Database, 81631)
Link: http://www.ncbi.nlm.nih.gov/gene/81631
Set type: hub protein
Association: protein-hub protein associations from aggregated protein-protein interaction data
Measurement: association by data aggregation

Genes (318):
ACTA2, ACTB, ACTBL2, AHCY, AHSA1, AIFM1, ALB, ALDH1B1, AMPD1, ANAPC1, ANKFY1, ATG10, ATG13, ATG16L1, ATG16L2, ATG2A, ATG3, ATG4B, ATG5, ATG7, ATP5F1A, ATP5F1B, BAG4, BUB3, C1QBP,
CAD, CAPZB, CARM1, CCT2, CCT3, CCT6A, CCT7, CLINT1, CLTC, CLTCL1, CORO1C, CPAP, CSTA, CTPS1, CUL9, DAP3, DAZAP1, DDX1, DDX17, DDX24, DDX3X, DDX41, DDX5, DHX9, DLAT,
DNAAF4, DNAJA2, DNAJC10, DOCK1, DOK1, DSG1, DSP, DYNC1H1, DYNC1LI1, DYNLL1, EEF1A1, EEF1A2, EEF1B2, EEF1D, EEF1G, EEF2, ELAVL1, ENO1, EWSR1, FAM91A1, FASN, FBXW11, FLG, FLG2, FLNB,
FLNC, FNIP1, FOXK1, FOXK2, FUNDC1, FUS, FYCO1, GABARAP, GABARAPL2, GAPDH, GFAP, GGH, GLO1, GMPS, GPI, GSTP1, GYS1, H1-2, HADHA, HADHB, HERC2, HNRNPA0, HNRNPA1, HNRNPA2B1, HNRNPA3,
HNRNPAB, HNRNPC, HNRNPCL1, HNRNPD, HNRNPDL, HNRNPF, HNRNPH1, HNRNPH2, HNRNPH3, HNRNPK, HNRNPL, HNRNPM, HNRNPR, HNRNPU, HNRNPUL1, HSD17B10, HSP90AB1, HSP90AB2P, HSPA1A, HSPA1L, HSPA4, HSPA4L, HSPA5, HSPA6, HSPA7,
HSPA8, HSPA9, HSPB1, HSPD1, HSPH1, HTT, HUWE1, IARS1, IGF2BP1, ILF2, ILF3, IPO5, IQSEC1, JUP, KBTBD6, KBTBD7, KCNH2, KEAP1, KLHL12, KRT1, KRT10, KRT13, KRT14, KRT16, KRT2,
KRT24, KRT5, KRT71, KRT75, KRT76, KRT77, KRT78, KRT9, KXD1, KYAT3, LGALS3BP, LRRC47, LUC7L2, MAP1A, MAP1B, MAP1LC3A, MAP1LC3B, MAP1LC3B2, MAP1S, MATR3, MCM3, MIF, MMP2, NBR1, NCOA5,
NCOA7, NEDD4, NEK9, NFKB1, NIPSNAP1, NIPSNAP2, NPM1, NSMAF, NUCLEOLIN, NUDT1, NUDT21, NUP210, NUP88, P3H1, PAICS, PCMT1, PCNA, PDCD6, PDHB, PDIA6, PDXK, PEF1, PFN1, PHB1, PHB2,
PHGDH, PKM, PLEC, PPIA, PPP1CC, PPP2R1A, PRDX1, PRDX2, PRDX3, PRKAR1A, PRKCI, PRKDC, PRPF8, PTBP1, RABGAP1, RAD1, RANBP2, RASSF1, RASSF3, RASSF5, RBM39, RBMX, RBMXL2, RCBTB1, RNF123,
RPL11, RPL12, RPL21, RPL22, RPL23A, RPL38, RPL4, RPL8, RPLP0, RPLP1, RPLP2, RPS14, RPS20, RPS27A, RPS3, RPS4X, RPS8, RPTN, RTCB, RUVBL2, SAFB, SAFB2, SAMHD1, SEC23A, SEC24C,
SERBP1, SFPQ, SHMT1, SLC16A1, SLC25A13, SLC25A5, SLC25A6, SNCA, SNRPB, SNRPC, SNRPD1, SNRPD3, SNRPE, SPTAN1, SPTBN1, SQSTM1, SRRM2, SRSF1, SRSF7, SSB, SSBP1, STBD1, STK3, STK4, SYNCRIP,
TAF15, TBC1D15, TBC1D2B, TCP1, TECPR2, TFG, TGM3, TIA1, TIAL1, TIMM50, TMA16, TMEM160, TNRC6B, TRA2A, TRAP1, TRIM21, TRIM28, TTN, TUBA1C, TUBA4A, TUBB, TUBB1, TUBB2A, TUBB4B, TUFM,
TXN, U2AF2, UBA5, ULK1, ULK2, UPF2, VARS1, VIM, WDFY3, WDR48, XPNPEP3, XRCC5, XRCC6, YAE1, YBX3, YLPM1, ZNF207, ZNF326
